Organism: Gallus gallus
Source: miEAA, miRBase Seed family mature

microRNAs (1):
gga-miR-1710

microRNA set: CAUCUGC
